# endoplasmic reticulum tubular network maintenance

Organism: Xenopus laevis
Source: Gene Ontology annotations
Aspect: biological process
Evidence codes: IEA electronic annotation; IMP mutant phenotype; ISS sequence or structural similarity

The organization process that preserves the endoplasmic reticulum (ER) tubular network in a stable functional or structural state. The ER tubular network is the ER part that comprises the membranes with high curvature in cross-section.

Genes annotated directly (2):
- lnpk.L (lunapark, ER junction formation factor L homeolog): acts upstream of or within, IMP PMID:27619977; ISS; IEA
- lnpk.S (lunapark, ER junction formation factor S homeolog): acts upstream of or within, IEA

Identifier: GO:0071788
Synonyms: ER tubular network maintenance
Parent terms: is a cellular component maintenance; is a endoplasmic reticulum tubular network organization
